Gene list: MP_HEART_BLOCK
Species: Mus musculus
Database: MSigDB 2026.2.Mm, Mammalian Phenotype Ontology
Description: a partial or complete obstruction of the propogation of electric impulses through the impulse conduction system of the heart
Exact source: MP:0010559

Members (101):
- Srsf5 (serine and arginine-rich splicing factor 5)
- Mir1a-2 (microRNA 1a-2)
- Gria2 (glutamate receptor, ionotropic, AMPA2 (alpha 2))
- Calm1 (calmodulin 1)
- Mto1 (mitochondrial tRNA translation optimization 1)
- Svep1 (sushi, von Willebrand factor type A, EGF and pentraxin domain containing 1)
- Asph (aspartate-beta-hydroxylase)
- Eva1a (eva-1 homolog A, regulator of programmed cell death)
- Sp4 (trans-acting transcription factor 4)
- Senp2 (SUMO/sentrin specific peptidase 2)
- Nkx2-5 (NK2 homeobox 5)
- Akap10 (A kinase anchor protein 10)
- Nalf1 (NALCN channel auxiliary factor 1)
- Nsun5 (NOL1/NOP2/Sun domain family, member 5)
- Mir1a-1 (microRNA 1a-1)
- Ctsl (cathepsin L)
- Mylk3 (myosin light chain kinase 3)
- Ing5 (inhibitor of growth family, member 5)
- Slc30a5 (solute carrier family 30 (zinc transporter), member 5)
- Eno2 (enolase 2, gamma neuronal)
- Fbxo42 (F-box protein 42)
- Usp35 (ubiquitin specific peptidase 35)
- Ntf5 (neurotrophin 5)
- Nrcam (neuronal cell adhesion molecule)
- Ryr2 (ryanodine receptor 2, cardiac)
- Mypn (myopalladin)
- Scube3 (signal peptide, CUB domain, EGF-like 3)
- Scn1a (sodium channel, voltage-gated, type I, alpha)
- Pcm1 (pericentriolar material 1)
- Afap1l2 (actin filament associated protein 1-like 2)
- Klf16 (Kruppel-like transcription factor 16)
- Pitx2 (paired-like homeodomain transcription factor 2)
- Il25 (interleukin 25)
- Fbrsl1 (fibrosin-like 1)
- C2cd4a (C2 calcium-dependent domain containing 4A)
- Syne1 (spectrin repeat containing, nuclear envelope 1)
- Setd2 (SET domain containing 2)
- Pcdhb9 (protocadherin beta 9)
- Hcn1 (hyperpolarization activated cyclic nucleotide gated potassium channel 1)
- Mir208a (microRNA 208a)
- Homer2 (homer scaffolding protein 2)
- Sh3tc2 (SH3 domain and tetratricopeptide repeats 2)
- Cap2 (cyclase associated actin cytoskeleton regulatory protein 2)
- Scn5a (sodium channel, voltage-gated, type V, alpha)
- Hopx (HOP homeobox)
- Kcna1 (potassium voltage-gated channel, shaker-related subfamily, member 1)
- Dmd (dystrophin, muscular dystrophy)
- Esrrg (estrogen-related receptor gamma)
- Irx3 (Iroquois related homeobox 3)
- Trmt1 (tRNA methyltransferase 1)
- Smim20 (small integral membrane protein 20)
- Idua (iduronidase, alpha-L)
- Dsp (desmoplakin)
- Lamp2 (lysosomal-associated membrane protein 2)
- Lep (leptin)
- Gja1 (gap junction protein, alpha 1)
- Des (desmin)
- Dusp11 (dual specificity phosphatase 11 (RNA/RNP complex 1-interacting))
- Ino80 (INO80 complex subunit)
- Fnip1 (folliculin interacting protein 1)
- Gde1 (glycerophosphodiester phosphodiesterase 1)
- Nos1ap (nitric oxide synthase 1 (neuronal) adaptor protein)
- Foxo3 (forkhead box O3)
- Rxra (retinoid X receptor alpha)
- Frmd6 (FERM domain containing 6)
- Epha3 (Eph receptor A3)
- Gatm (glycine amidinotransferase (L-arginine:glycine amidinotransferase))
- Mtmr6 (myotubularin related protein 6)
- Thra (thyroid hormone receptor alpha)
- Dsg2 (desmoglein 2)
- Xirp2 (xin actin-binding repeat containing 2)
- Gjc1 (gap junction protein, gamma 1)
- Pierce2 (piercer of microtubule wall 2)
- Gja5 (gap junction protein, alpha 5)
- Vegfa (vascular endothelial growth factor A)
- Gba1 (glucosylceramidase beta 1)
- Lemd2 (LEM domain containing 2)
- Cacna1d (calcium channel, voltage-dependent, L type, alpha 1D subunit)
- Vcl (vinculin)
- Fam13b (family with sequence similarity 13, member B)
- Chrdl1 (chordin-like 1)
- Tbx3 (T-box 3)
- Slc41a2 (solute carrier family 41, member 2)
- Tbx5 (T-box 5)
- Chchd10 (coiled-coil-helix-coiled-coil-helix domain containing 10)
- Lmna (lamin A)
- Gsk3a (glycogen synthase kinase 3 alpha)
- Mecp2 (methyl CpG binding protein 2)
- Rangrf (RAN guanine nucleotide release factor)
- Psd3 (pleckstrin and Sec7 domain containing 3)
- Gtf2h3 (general transcription factor IIH, polypeptide 3)
- Zfp280d (zinc finger protein 280D)
- Rbm20 (RNA binding motif protein 20)
- Dmpk (dystrophia myotonica-protein kinase)
- Asxl2 (ASXL transcriptional regulator 2)
- Ldb3 (LIM domain binding 3)
- Kcnj8 (potassium inwardly-rectifying channel, subfamily J, member 8)
- Kcnq1 (potassium voltage-gated channel, subfamily Q, member 1)
- Erbb2 (erb-b2 receptor tyrosine kinase 2)
- Mybpc3 (myosin binding protein C, cardiac)
- Mxd4 (Max dimerization protein 4)
